Gene list: mkk7
Species: Homo sapiens
Database: Harmonizome dataset GeneRIF Biological Term Annotations
Set type: biological term
Association: gene-biological term associations from literature-supported statements describing functions of genes
Measurement: association by literature curation

Genes (14):
- FLNA (filamin A)
- GADD45B (growth arrest and DNA damage inducible beta)
- IRF3 (interferon regulatory factor 3)
- MAP2K3 (mitogen-activated protein kinase kinase 3)
- MAP2K4 (mitogen-activated protein kinase kinase 4)
- MAP2K6 (mitogen-activated protein kinase kinase 6)
- MAP2K7 (mitogen-activated protein kinase kinase 7)
- MAPK14 (mitogen-activated protein kinase 14)
- MAPK8 (mitogen-activated protein kinase 8)
- MIR493 (microRNA 493)
- NR1I3 (nuclear receptor subfamily 1 group I member 3)
- OPRM1 (opioid receptor mu 1)
- PRKCD (protein kinase C delta)
- RACK1 (receptor for activated C kinase 1)
